Organism: Homo sapiens
Source: ChEA3, Enrichr query co-occurrence library
Content: the 300 genes that most often appear with the factor in gene lists submitted for enrichment analysis

Co-occurring genes (297):
NCOA3, MYC, CCND1, CDC25A, AURKB, RRM2, TRAF3, CDK6, POLR1B, LRIG1, EGR1, BIRC5, BHLHE40, CDKN1A, E2F1, JUN, KIF11, CCNA2, FOS, EZH2, HOOK2, TOP2A, VEGFA, SOX4, CCNB1,
DNMT1, CDC6, STAT1, SMAD3, FEN1, E2F2, MCM6, DUSP6, HIF1A, MCM7, BLM, LMNB1, AURKA, BRCA1, CCNE2, MCM3, STAT3, CEBPB, CDC20, PXDN, CHEK1, PDPK1, PLK1, DTL, POLR1G,
CCND2, ETS1, PTEN, MCM10, FANCA, CCNE1, FOXM1, TFRC, DDR2, MYB, ECT2, MKI67, CD44, BCL2, EPRS1, MAD2L1, CENPF, KPNA2, UHRF1, CDK1, FOSL2, RUNX1, HMGB2, CHEK2, SLC25A21,
PRNP, PRC1, H2AX, HMGA1, KIF23, MCM4, WEE1, FOXO1, GNPDA1, SMAD7, FOXO3, BCL6, PIK3R1, MYBL2, JARID2, UBE2C, EXO1, IRF1, CKS2, TPX2, PKN1, PCNA, SLC7A5, RAD51, TUBB2A,
IGF1R, SKP2, TYMS, LDLR, JUNB, TFDP1, BUB1, HHAT, MCL1, SP1, NFKB1, TRIB1, NR3C1, KLF4, TTK, FEM1C, NOTCH2, NOTCH1, CDC7, MTHFD2, MCM5, EGR2, NUSAP1, THBS1, BTG2,
CREB1, ETS2, PARP1, SGK1, IRS2, DDIT4, FOSL1, ZFP36L1, PSAT1, PITRM1, NCAPG, TRIP13, AGO2, SLC38A2, BUB1B, CENPE, RACGAP1, MELK, KLF6, RB1, CCNB2, PLAU, TGFBR2, KPNB1, TNFAIP3,
CEP55, KIF2C, MDM2, CDK2, HELLS, YWHAZ, MAPK1, NUF2, CTPS1, TK1, CXCR4, HSPA8, DUSP12, GADD45A, XPO1, PIGU, PRDM1, CDCA8, CDK4, NCAPG2, SRCAP, ATAD2, SYNCRIP, PPIF, RAN,
E2F7, CDCA5, BCAT1, EFNA2, HMMR, GINS1, LONP1, BRCA2, ITM2C, STMN1, DDX21, EGFR, CDC45, UBE2T, GMNN, MSH6, HOOK1, DLEC1, GATD3, UCK2, SMAD2, BCL2L11, SHCBP1, HMGA2, ENC1,
CDKN1B, DPYSL2, CDCA7, ANLN, ZWINT, FNDC3B, RCC2, MAT2A, CELSR1, EP300, TCF7L2, ASPM, VIM, E2F8, MELTF, BCL2L1, SET, ATF4, NEK2, NFIB, ARID1A, USP1, FKBP5, ACTN1, CCND3,
SMC4, KNTC1, B3GNT2, TP53, CDT1, SERBP1, PMAIP1, NASP, PBK, FBXO5, SOX9, ZEB1, HNRNPU, HMGB1, CCN2, KIF14, CDKN3, YY1, CTDSP2, MAP4K4, ZEB2, POLR2D, SMC2, CLSPN, LCOR,
SLC7A1, KIF4A, NFIL3, BASP1, CCNF, SERPINB8, NFKBIA, NCAPH, HNRNPA2B1, HSP90AA1, MYH9, KIF20A, NFE2L2, GSK3B, NDC80, DBF4, LRP8, TGIF1, TXNIP, FOXP1, ID2, CHSY1, DLGAP5, TACC3, ORC6,
ESPL1, GINS2, CENPA, SRSF1, FADS1, NUP153, HSPD1, ETV5, RCC1, SOCS3, BAZ1A, NRIP1, PFKFB3, VCAN, CBFB, PKM, DEK, MARCKS, SLC2A1, SLC38A1, MET, RRM1

Transcription factor: E2F3 (E2F transcription factor 3)
